Organism: Dictyostelium discoideum
Source: Gene Ontology annotations
Aspect: molecular function
Evidence codes: IBA biological aspect of ancestor

Genes annotated directly: enables, IBA (11):
DDB_G0270640, DDB_G0277419, DDB_G0278773, DDB_G0282057, mapbpip, sun1, tipD, ugt1, vps41, vps8, wimA

Further genes annotated to more specific terms (4):
arpA hipA dynB ponA

GO term: protein-membrane adaptor activity
The binding activity of a molecule that brings together a protein or a protein complex with a membrane, either via membrane lipid binding or by interacting with a membrane protein, to establish or maintain the localization of the protein, protein complex or organelle.
Identifier: GO:0043495
Synonyms: protein membrane adaptor; protein membrane adaptor activity
Parent terms: is a protein-macromolecule adaptor activity
Child terms with annotated genes: cytoskeletal protein-membrane anchor activity (4)
